Organism: Homo sapiens
Source: MSigDB 2026.2.Hs, GO biological process

Members (217):
KRT83, EXPH5, TRIM16, INHBA, ZFP36L1, TGM1, HRNR, KRT2, LIPM, ASCL4, BCR, IVL, FST, EVPL, KRT3, ITGA3, KRT25, KRTAP6-3, FOXI3, KRT73, VDR, KRT1, CERS3, COL3A1, EXTL3,
VPS33B, CDH11, FBN1, KRT85, MED1, COL5A3, KRT84, COL1A2, KRT7, ERBIN, HOXA7, WNT16, KRT5, KRT76, TFAP2B, CSTA, KRT82, PKP1, SPRR3, KRT77, TSSK1B, AQP3, CYP27B1, IFT22, COL5A2,
ANXA1, PKD1, KRT9, FUZ, TGFB2, NME2, GNAS, ITGB4, CDH3, SOX9, PPP3CA, PIP5K1A, GATA6, ADAM9, ABCB6, SPRR2E, ALOX12B, COPS3, KRT36, MAFB, SLC2A10, LIPK, KRT75, KRT74, TRADD,
TMEM79, ACER1, DSP, LIPN, FOXE1, KDF1, MIR125B1, SLC39A2, OPN3, ASAH1, NCOA3, KRT6A, SHOC2, CFAP100, TGM3, AHDC1, WNT5A, KRT86, UGCG, CYSRT1, CASP14, FA2H, BLOC1S6, DACT2, CLDN4,
HPSE, BCL2, PI3, TP63, KRT6B, KRT4, S100A7, KRT6C, GLI2, MACROH2A2, PKP3, KRT78, SFN, KRT28, GRHL2, KRT71, ABCA12, ZFP36, ITGA2, CLDN1, PSEN1, NFKBIZ, TNFSF13B, FLG, TRAF3IP2,
KRT16, SPRR5, KLF4, IL20, IL18, KRTAP6-2, SCEL, SPRR2B, PLA2G10, KRT80, CASP3, TNF, ALOXE3, ROCK2, ZBED2, FGFR2, GBA1, GAL, KRT72, ALOX12, RYR1, SRSF6, HDAC2, FERMT1, CDSN,
DHCR24, FOXC1, ELOVL1, ITGA6, CTNNB1, HDAC3, FZD3, PRKCH, ATP7A, KRT81, APCDD1, ERRFI1, NUMA1, SPINK5, AKR1C3, FOXN1, KRT10, IFT27, REG3A, SPRR2G, SLC39A7, MYD88, KRT17, RHBDF2, ST14,
HDAC1, LSR, NSUN2, SPRR1B, KRT27, CLIC4, KRT15, IL17A, GRHL3, EPHA2, TXNIP, PLEC, OVOL3, KRT14, RIPK4, DSG1, ASPRV1, KLK5, OVOL2, ROCK1, POU2F3, LORICRIN, DSC1, EREG, SPRR1A,
SPRR2F, REG3G, JAG1, MACROH2A1, PDGFA, KRT79, FLG2, COL5A1, SGPP1, DLX3, ALX4, ALOX15B, COL1A1, ETV4, WNT10A, DLL1, KRTAP6-1

Set: GOBP_SKIN_DEVELOPMENT
skin development
Exact source: GO:0043588
